HOXC6 (homeobox C6)
Homo sapiens, ChEA3 tissue library, urinary

Content: genes co-expressed with the factor in samples of this tissue

Co-expressed genes (300):
HOXC5, CDH24, HOXC8, ARHGAP33, HOXC4, HOXA5, COL9A2, PLPPR3, SHISA8, HOXD9, MMP23B, B4GALNT4, HOXC9, HOXB5, REC8, UNCX, HOXD10, ECEL1, SCX, PIANP, CNTFR, MIB2, PABPN1, UBALD1, C20orf96,
PCBP4, COL13A1, PAX2, EYA1, SHD, HOXC10, PRRT2, SIX5, TRPM5, FBN3, ATAT1, H2BW2, HOXA4, MAGED4B, AKAP8L, ZSCAN1, BGLAP, ANO8, ATXN7L2, GPR173, SIX2, AGER, CCDC154, ST8SIA2, C1QTNF4,
BRSK1, KCNN1, NPAS4, SOBP, PTOV1, COL2A1, FGF17, ROR2, ELAVL4, GNB3, GABBR1, SMARCD3, PTMS, HOXA2, NR2F1, MEOX1, DMRT3, EVL, PLA2G4B, IZUMO4, SCNN1D, RP11-129O7.2, HOXD4, NNAT, DMPK,
AC009336.19, MRPS21P7, SSBP3, MATCAP1, COL9A1, GDNF, NOVA1, OR51A7, SLIT1, BMPER, DISP3, HOXA3, HEXD, RP11-213G2.5, TTC28, SRF, MEF2B, AL513523.1, AL513523.2, CHRNA7, TSPOAP1, DLG4, HOXD11, MSI1, MDK,
CACNB1, CLASRP, CCDC74B, IP6K2, HOXB6, CITED1, PCED1A, SSBP4, SHC2, TNFRSF25, MXD3, CES5AP1, RRP7BP, MEX3A, CRTC1, SAMD11, GTF2IRD1, UNK, RHPN1, DTX3, RTL5, C2CD4C, FTH1P6, SLC22A17, RP11-57G22.1,
LUC7L3, OR52R1, PLEKHG2, CTD-2521M24.13, LPAR2, RP11-261B23.2, ATN1, TRABD2B, DPYSL4, NPIPP1, RP11-1212A22.4, NLGN2, EBF4, RP11-261B23.1, USP42, MEIS2, PLEKHG4B, LYPD1, MAP2K7, PCDH15, PCDHGC3, ADGRL1, ITGA8, COL11A2, SYNGAP1,
AUTS2, OR51A3P, NUP58P1, PRSS50, RP13-395E19.4, EFS, CDH15, MEIS1, RP11-579O24.1, ZMAT4, SEPTIN6, MEIS3, GAPDHP66, CDH20, SPSB4, KMT5C, BOC, ADM5, BAHCC1, RP11-631M6.2, JUND, GIGYF1, RPS26P11, ST6GALNAC4P1, IL11RA,
RP11-524C21.1, SRRT, PRR36, TRDN, OR6V1, ELOBP4, ULK1, TMEM100, CACNB3, EGFL8, RPS27P25, RPS15AP6, FO538757.1, AC139712.2, FAM156B, MFAP2, KCNH2, CTC-563A5.4, TSC2, ADAMTS10, BCL7A, PI4KAP2, ZNF821, NFATC4, COL26A1,
CDK10, LUC7L, CHRNA1, CROCC, RP11-231C14.4, CH17-5A7.1, CDK11B, FGD1, UNC5C, NAB2, LRCH4, ZNF423, MPPED1, PDCD7, IKZF4, STOX2, TMEM178A, RP13-608F4.5, ZNF362, CCT8L1P, TBKBP1, CASP9, TCF7L1, ZNF385C, MPP3,
RFX1, FIZ1, TGIF2, ATG4B, SMO, NPIPA1, SPSB3, TEAD2, NR2F2, FAM193B, MMP26, CTD-3018O17.5, UPF3A, UNC5B, TTC24, NPIPA7, RTF1, SEMA6C, DENND5B, BRICD5, RCOR2, TRIM45, RP13-395E19.2, CENPT, ACIN1,
CEP164, CEACAM19, LAG3, ANKRD11, SMARCA4, RNF44, NPIPB11, CYTH2, CHTF18, IQCN, DXO, CDK3, FOXC2, SOCS5P2, SPPL2B, RP1-34B20.19, AC138969.4, RSPO1, DBN1, TMEM240, B4GALNT3, ARGLU1, CDK11A, ERF, CHST1,
LRRC4B, DNM1, MAMSTR, YJU2B, UBE2I, CEP131, RARA, ADGRG2, CORO6, CTD-2369P2.12, OBP2A, APBB3, WASH2P, MTATP6P27, PPP2R3B, PACS2, DCAF15, H1-10, ANKRD13B, ACAP3, LCAT, UPF3B, WASF3, SNRNP70, GGA1
